Structure: surstylus
Species: Drosophila melanogaster
Database: Alliance of Genome Resources curated wild-type expression
Description: Paired hook-shaped sclerotized lobe that extends ventrally from the subepandrial sclerite and surrounds the phallus. It contains 25 thorn-like bristles (surstylar teeth) in a curved band and one long surstylar bristle at the end.
Identifier: FBbt:00004843
Synonyms: clasper; coxopodite; forceps; inner lobe of tergite 9; primary clasper
Parent terms: is a abdominal tergite; is a periphallic sclerite
Child terms with annotated genes: surstylar tooth (3); surstylar long bristle (1)

Genes expressed here (2):
- Dll (Distal-less): (adult stage, in situ reporter) PMID:10446270
- dsx (doublesex): (adult stage, in situ reporter) PMID:24991959

Further genes annotated to more specific terms (2):
- elav (embryonic lethal abnormal vision)
- Gr68a (Gustatory receptor 68a)
